Gene list: Fetal Development-L1-Inhibitory Neurons
Species: Homo sapiens
Database: Enrichr library Azimuth 2023
Set type: marker genes of a cell type
Resource: https://azimuth.hubmapconsortium.org/

Genes (9):
RP11-85M11.2, CCSER1, CTNNA2, MYT1L, MIR137HG, GRIN2B, GRM5, RBFOX1, LRRC7
